Organism: Homo sapiens
Source: Orphanet rare diseases and associated genes

Associated genes (1):
- SASH1 (SAM and SH3 domain containing 1): disease-causing germline mutation(s), PMID:26203640

Disease: Familial generalized lentiginosis
Familial generalized lentiginosis is a rare, inherited, skin hyperpigmentation disorder characterized by widespread lentigines without associated noncutaneous abnormalities. Patients present multiple brown to dark brown, non-elevated macula of 0.2 to 1 cm in diameter, spread over the entire body, sometimes including palms or soles, but never oral mucosa.
Identifier: ORPHA:231040
Parent terms: is a Genetic hyperpigmentation of the skin; is a Hyperpigmentation of the skin
